Streptomyces hygroscopicus: curated Gene Ontology annotations
Source: UniProt-GOA
Evidence codes: EXP inferred from experiment; IDA direct assay; ISS sequence or structural similarity

cytoplasm (cellular component, GO:0005737)
- glnB (Glutamine synthetase): located in, ISS

ether hydrolase activity (molecular function, GO:0016803)
- fkbO (Chorismatase): enables, IDA PMID:21383123; enables, IDA PMID:24036425

glutamine synthetase activity (molecular function, GO:0004356)
- glnB: enables, ISS

oxo-acid-lyase activity (molecular function, GO:0016833)
- O30478 (3-hydroxybenzoate synthase): enables, IDA PMID:21383123; enables, IDA PMID:26247872

phosphinothricin N-acetyltransferase activity (molecular function, GO:0102971)
- bar (Phosphinothricin N-acetyltransferase): enables, EXP PMID:16453790

phosphonopyruvate decarboxylase activity (molecular function, GO:0033980)
- bcpC (Phosphonopyruvate decarboxylase): enables, EXP PMID:9127192
